microRNA: hsa-miR-1225-3p
Species: Homo sapiens
Database: DIANA-TarBase v9

Targets supported by HITS-CLIP (15):
- AGPAT1 (1-acylglycerol-3-phosphate O-acyltransferase 1)
- ALDH6A1 (aldehyde dehydrogenase 6 family member A1)
- E4F1 (E4F transcription factor 1)
- ELAPOR2 (endosome-lysosome associated apoptosis and autophagy regulator family member 2)
- EPHA4 (EPH receptor A4)
- FBXO11 (F-box protein 11)
- HLA-DQB1 (major histocompatibility complex, class II, DQ beta 1)
- HSPG2 (heparan sulfate proteoglycan 2)
- IGFBP6 (insulin like growth factor binding protein 6)
- IVD (isovaleryl-CoA dehydrogenase)
- MBTPS1 (membrane bound transcription factor peptidase, site 1)
- MLF2 (myeloid leukemia factor 2)
- SMC3 (structural maintenance of chromosomes 3)
- VTI1A (vesicle transport through interaction with t-SNAREs 1A)
- ZSWIM8 (zinc finger SWIM-type containing 8)

Targets supported by PAR-CLIP (271):
DAZAP1, MRM2, ADM2, RAB1A, RPL8, DENND4B, FERMT2, CALR, NOLC1, ADGRL1, DDX23, ARID1B, EEF1AKMT4, ENTPD6, P3H4, EIF4G1, BCL7B, ATP5F1B, SLC1A5, HAX1, PPP1R8, CXCL1, PHF13, PROSER3, NABP2,
TADA3, IPO11, CDK16, PGD, MT-ND6, NF2, RAB1B, YWHAQ, E2F2, ATP2A2, CNOT9, EIF4G2, SF1, CLSTN1, COL4A2, HUWE1, MAN2A2, TRAPPC8, ELK3, ANKRD11, SUCO, REST, NBEAL2, ZNF512B, HNRNPF,
LSG1, ZNF410, ZFP36L1, RBM22, H2BC17, HYOU1, POLR1C, TLE3, CDC25A, SEMA7A, TRIM11, ATP5PB, NDUFB11, ZC3H13, DNAJC14, PDHA1, ZNFX1, CBX5, TBC1D10B, DBN1, EIF2S3, TMEM178B, RBM4, NDFIP2, NDST1,
PHLPP2, NDUFC1, SAMD4A, DCAF12, LMTK2, WBP11, PPP2R5D, SLC7A5, CSNK1A1, ACTN4, HDAC7, LRRC41, NRM, CCDC59, CHPT1, HMCES, JMJD8, RAD1, HIPK2, BAG1, WTAP, CHD1L, PEX19, SNX12, ZNF473,
PLEC, CCT7, DICER1, MOV10, DVL3, HSPD1, BMP2, KHDRBS1, MYO18A, DDX27, DOHH, MCM7, KCTD5, SC5D, POGK, BCL2L1, CDC42BPG, ARHGEF39, EP300, SPNS1, RHOT2, SLC35E2B, COTL1, GID8, OGFR,
STIP1, ANKLE2, THRAP3, PI4KA, MAP3K3, RALGAPA1, DYRK1B, SRRM2, CNOT8, UBAP2L, INSR, MANF, SLC35B1, HDGF, RUNX2, PPP1R10, MSL1, CKS2, INTS15, MAL2, CHTF8, PLIN3, SACK1H, ELOVL6, HIPK1,
DDOST, VDAC2, HCFC1, ITCH, ARL8A, MDH1, TXNL1, CAPS, UNG, TLNRD1, SLC35H1, TMEM101, NFKBIA, SF3B3, MDM2, PAXIP1, TBC1D5, MGAT5B, JUP, CCND1, SMG1, CHMP4B, BTG2, DYNC1H1, M6PR,
CNN3, SEC24C, SETD1A, MAPK1, DAG1, RPS13, CIAPIN1, LARP1, MLXIP, NUP58, BSDC1, PRKACA, ZNF687, VCF1, COX4I1, SLC39A14, SLC39A1, RPL15, MKNK2, SLC27A4, FAM168B, HNRNPR, C1QBP, BAG5, LAMTOR4,
ORMDL2, HNRNPC, SLC29A1, BTG1, VANGL1, AIMP1, CREB5, MKLN1, TCF3, TOR3A, PDZD8, OSGIN2, PLXNA3, DHRS3, HINFP, CCN1, SLC39A7, CCT3, PAFAH1B2, CNN2, TTC3, GINS3, SP3, AGRN, PPP3R1,
NFE2L1, TRPS1, ZNF77, NUCLEOLIN, NIBAN2, YTHDC1, SDC1, SLC25A40, ZNF664, KLHL20, TOMM40, CDH2, KCTD2, TMEM205, RPL9, PEDS1, SHMT2, PDIA4, MECP2, THBS1, KLHL21, PLAU, NUDT21, MTMR14, UBQLN2,
PFKM, BRWD1, LASP1, CTDNEP1, POLD3, ILRUN, DDX41, FBXO42, CIRBP, SUPT6H, STARD7, TMEM222, TMEM168, PKD1, GPRC5A, MED13, SCARB2, PAGR1, UHMK1, NRP1, EHF
